Organism: Homo sapiens
Source: miEAA, miRWalk GO mature

microRNAs (17):
hsa-miR-128-3p hsa-miR-133a-3p hsa-miR-133b hsa-miR-155-5p hsa-miR-196b-5p hsa-miR-197-3p hsa-miR-22-3p hsa-miR-221-3p hsa-miR-26a-5p hsa-miR-331-3p hsa-miR-346 hsa-miR-365a-3p hsa-miR-615-3p hsa-miR-744-5p hsa-miR-92a-3p hsa-miR-92b-3p hsa-miR-96-5p

microRNA set: GO0043457 regulation of cellular respiration
